Organism: Mus musculus
Source: Gene Ontology annotations
Aspect: molecular function
Evidence codes: IBA biological aspect of ancestor; IDA direct assay; IEA electronic annotation; ISO sequence orthology; ISS sequence or structural similarity

Genes annotated directly (7):
- Slco2a1 (solute carrier organic anion transporter family, member 2a1): enables, IDA PMID:10484490; IBA
- Abcc4 (ATP-binding cassette, sub-family C member 4): enables, ISS; IEA; ISO; ISO PMID:25173977
- Slco2b1 (solute carrier organic anion transporter family, member 2b1): enables, ISO
- Slc22a7 (solute carrier family 22 (organic anion transporter), member 7): enables, IDA PMID:12065749; ISO; IEA
- Slc22a6 (solute carrier family 22 (organic anion transporter), member 6): enables, ISS; ISO; IEA
- Slco1b2 (solute carrier organic anion transporter family, member 1b2): enables, ISO
- Slc22a8 (solute carrier family 22 (organic anion transporter), member 8): enables, IEA; ISO

Genes annotated directly: enables, ISS; IEA; ISO (4):
Slco3a1 Slc22a2 Slco4a1 Slc22a1

GO term: prostaglandin transmembrane transporter activity
Enables the transfer of prostaglandins from one side of a membrane to the other. A prostaglandin is any of a group of biologically active metabolites which contain a cyclopentane ring due to the formation of a bond between two carbons of a fatty acid. They have a wide range of biological activities.
Identifier: GO:0015132
Parent terms: is a icosanoid transmembrane transporter activity
